Organism: Danio rerio
Source: Gene Ontology annotations
Aspect: biological process
Evidence codes: IBA biological aspect of ancestor; ISS sequence or structural similarity

Genes annotated directly (1):
- mief1 (mitochondrial elongation factor 1): involved in, ISS; IBA

Genes annotated directly: involved in, IBA (5):
- mffb
- mul3 (mitochondrial E3 ubiquitin protein ligase 3)
- mief2 (mitochondrial elongation factor 2)
- pgam5 (PGAM family member 5, serine/threonine protein phosphatase, mitochondrial)
- mffa

GO term: positive regulation of mitochondrial fission
Any process that increases the rate, frequency or extent of mitochondrial fission. Mitochondrial fission is the division of a mitochondrion within a cell to form two or more separate mitochondrial compartments.
Identifier: GO:0090141
Synonyms: positive regulation of mitochondrial division
Parent terms: is a positive regulation of organelle organization; is a positive regulation of developmental process; is a regulation of mitochondrial fission
Regulates: positively regulates mitochondrial fission
